# NAD+-protein-glutamate ADP-ribosyltransferase activity (GO:0140807)

Organism: Homo sapiens
Source: miEAA, GO Annotations indirect mature

microRNAs (212):
hsa-let-7a-5p, hsa-let-7b-5p, hsa-let-7c-5p, hsa-let-7d-5p, hsa-let-7e-5p, hsa-let-7f-5p, hsa-let-7g-5p, hsa-let-7i-5p, hsa-miR-1225-3p, hsa-miR-1225-5p, hsa-miR-1229-5p, hsa-miR-1233-5p, hsa-miR-124-3p, hsa-miR-1245b-3p, hsa-miR-1253, hsa-miR-125b-2-3p, hsa-miR-125b-5p, hsa-miR-128-3p, hsa-miR-1285-3p, hsa-miR-129-1-3p, hsa-miR-129-2-3p, hsa-miR-1301-3p, hsa-miR-1303, hsa-miR-130a-3p, hsa-miR-130b-3p,
hsa-miR-142-3p, hsa-miR-149-5p, hsa-miR-1827, hsa-miR-1910-3p, hsa-miR-192-5p, hsa-miR-193b-3p, hsa-miR-196a-3p, hsa-miR-202-3p, hsa-miR-21-5p, hsa-miR-215-5p, hsa-miR-216b-5p, hsa-miR-218-5p, hsa-miR-221-5p, hsa-miR-223-3p, hsa-miR-24-3p, hsa-miR-2467-3p, hsa-miR-301a-3p, hsa-miR-301b-3p, hsa-miR-302a-3p, hsa-miR-302b-3p, hsa-miR-302c-3p, hsa-miR-302d-3p, hsa-miR-302e, hsa-miR-30b-5p, hsa-miR-31-5p,
hsa-miR-3120-5p, hsa-miR-3122, hsa-miR-3123, hsa-miR-3128, hsa-miR-3187-3p, hsa-miR-3187-5p, hsa-miR-3189-3p, hsa-miR-335-5p, hsa-miR-339-5p, hsa-miR-33a-3p, hsa-miR-34b-3p, hsa-miR-3529-5p, hsa-miR-3612, hsa-miR-3614-5p, hsa-miR-365a-5p, hsa-miR-365b-5p, hsa-miR-3663-5p, hsa-miR-3664-5p, hsa-miR-3666, hsa-miR-3677-5p, hsa-miR-3714, hsa-miR-371a-5p, hsa-miR-371b-5p, hsa-miR-372-3p, hsa-miR-372-5p,
hsa-miR-373-3p, hsa-miR-373-5p, hsa-miR-375-3p, hsa-miR-377-5p, hsa-miR-378a-5p, hsa-miR-379-5p, hsa-miR-3910, hsa-miR-3913-5p, hsa-miR-3925-5p, hsa-miR-3929, hsa-miR-3943, hsa-miR-4257, hsa-miR-4267, hsa-miR-4268, hsa-miR-4284, hsa-miR-4295, hsa-miR-4307, hsa-miR-4323, hsa-miR-4330, hsa-miR-4432, hsa-miR-4435, hsa-miR-4451, hsa-miR-4455, hsa-miR-4457, hsa-miR-4458,
hsa-miR-4475, hsa-miR-4478, hsa-miR-4500, hsa-miR-4505, hsa-miR-450a-1-3p, hsa-miR-4522, hsa-miR-4536-5p, hsa-miR-454-3p, hsa-miR-455-3p, hsa-miR-4635, hsa-miR-4649-3p, hsa-miR-4650-3p, hsa-miR-4670-3p, hsa-miR-4687-5p, hsa-miR-4696, hsa-miR-4701-5p, hsa-miR-4716-5p, hsa-miR-4722-5p, hsa-miR-4755-3p, hsa-miR-4768-3p, hsa-miR-4775, hsa-miR-4781-3p, hsa-miR-4799-5p, hsa-miR-484, hsa-miR-485-5p,
hsa-miR-506-3p, hsa-miR-513b-5p, hsa-miR-5189-5p, hsa-miR-519a-3p, hsa-miR-519b-3p, hsa-miR-519c-3p, hsa-miR-520a-3p, hsa-miR-520b-3p, hsa-miR-520c-3p, hsa-miR-520d-3p, hsa-miR-520e-3p, hsa-miR-526b-5p, hsa-miR-548ag, hsa-miR-548ai, hsa-miR-548ba, hsa-miR-548m, hsa-miR-548s, hsa-miR-555, hsa-miR-5582-5p, hsa-miR-5589-5p, hsa-miR-5692a, hsa-miR-570-5p, hsa-miR-577, hsa-miR-5787, hsa-miR-580-3p,
hsa-miR-588, hsa-miR-589-3p, hsa-miR-590-3p, hsa-miR-6073, hsa-miR-6077, hsa-miR-6079, hsa-miR-6086, hsa-miR-609, hsa-miR-612, hsa-miR-6131, hsa-miR-6134, hsa-miR-615-3p, hsa-miR-616-5p, hsa-miR-619-3p, hsa-miR-624-3p, hsa-miR-630, hsa-miR-6499-3p, hsa-miR-650, hsa-miR-6500-3p, hsa-miR-6510-3p, hsa-miR-6511a-5p, hsa-miR-6513-5p, hsa-miR-6516-5p, hsa-miR-661, hsa-miR-665,
hsa-miR-6736-3p, hsa-miR-6746-5p, hsa-miR-6769a-3p, hsa-miR-6770-5p, hsa-miR-6771-5p, hsa-miR-6772-5p, hsa-miR-6776-5p, hsa-miR-6778-5p, hsa-miR-6779-3p, hsa-miR-6790-3p, hsa-miR-6807-5p, hsa-miR-6808-5p, hsa-miR-6809-5p, hsa-miR-6815-5p, hsa-miR-6821-3p, hsa-miR-6843-3p, hsa-miR-6847-3p, hsa-miR-6848-3p, hsa-miR-6849-3p, hsa-miR-6860, hsa-miR-6865-5p, hsa-miR-6884-5p, hsa-miR-6888-3p, hsa-miR-6893-5p, hsa-miR-6894-5p,
hsa-miR-7-5p, hsa-miR-708-5p, hsa-miR-7160-5p, hsa-miR-7162-3p, hsa-miR-7851-3p, hsa-miR-7854-3p, hsa-miR-8073, hsa-miR-874-3p, hsa-miR-93-3p, hsa-miR-939-3p, hsa-miR-940, hsa-miR-98-5p
